Phenotype: Intermittent microsaccadic pursuits
Species: Homo sapiens
Database: Human Phenotype Ontology gene annotations
Identifier: HP:0007944
Parent terms: is a Saccadic smooth pursuit interruptions

Genes with this phenotype in their diseases (2):
- KCND3 (potassium voltage-gated channel subfamily D member 3): spinocerebellar ataxia type 19/22 (OMIM:607346)
- TMEM240 (transmembrane protein 240): Spinocerebellar ataxia type 21 (ORPHA:98773, very frequent)
